Gene list: PMC10319804-41467 2023 38747 MOESM10 ESM.xlsx-circARID1A KD Genes Up-Gene Name
Species: Homo sapiens
Database: Enrichr library Rummagene signatures
Study: PMC10319804
Set type: gene sets mined from supplementary tables of open-access papers
Resource: https://rummagene.com/

Labelled up (1299):
LIG1, DAXX, SIN3B, TMEM254, P4HTM, ATP8A2, NYNRIN, FAM222A, SHC1, MAPKAPK2, BICDL1, KIFC1, STK10, TMUB2, PLSCR3, PTPA, LOXL1, CPT1C, SLC2A6, SRRT, BRD2, FAM3A, ANK1, ZNF124, MEPCE,
SKI, ARL8A, POLR2A, MEIS3P2, CREG1, BCAS3, SSBP3, NANS, CYP7B1, MAP4K2, GPX4, ACBD7, WDR91, MARK4, TMEM97, RHBG, PPP2R5D, POLR2J3, SOX4, GYS1, ATRN, NKD1, FHIP2B, PSTPIP1, NAV2,
CYSTM1, PSMC3IP, RCBTB2, NHERF1, NATD1, WASHC2C, ZFPM1, IGSF1, DENND2C, ABHD14B, DNAAF11, INPPL1, FLYWCH2, QRICH2, SLC12A9, HDAC6, CPS1, TET3, DUOXA1, SLC43A2, OS9, ELOF1, KRABD3, GDF1, NOSIP,
SPSB3, MAGOH, SLC25A42, NPEPL1, SLC38A3, EDARADD, FEV, TRIM24, AMBRA1, SLC35A2, NWD2, OGDH, PLEKHG2, CCN1, TSPAN9, DYNLRB1, DIDO1, ZNF687, PNMA8B, HOMER3, APC2, RAB40AL, HR, CFAP119, PLEKHH3,
CERS1, PRPF6, DCTN1, MAP3K14, WDTC1, RPS15, AKR7L, CRAMP1, CHST8, TSPYL2, TALDO1, IFT22, OLFML3, SETD1B, CHD1L, ARHGAP35, SHD, SH3BP2, RNPS1, SMG6, IGF2R, NPR2, MBOAT7, IRF3, PARN,
ZSCAN25, DRC3, MARCKSL1, PODN, G6PC3, ZNF622, ORAI1, ZBTB8B, AGFG2, PHF12, TTC39A, UBTF, PLEKHA4, TRIM17, TSPAN11, PEDS1, ZBTB7A, FNDC4, CPLANE1, MAP1LC3A, SLC25A29, ESPL1, FRMD3, PCNX2, UTP3,
YBX1, ACADS, KMT5C, CEP68, ZBTB39, FLT3LG, ACSF2, PIGM, GM2A, PARP1, TFPT, KLHL21, ZNF268, PLBD2, POM121C, RRP7A, PTPN5, ZDHHC12, ZNF557, CELF3, TAF1, NEU1, GDI1, COL18A1, PIK3C2B,
SLC68A1, FAHD2B, BLVRB, RAB11FIP1, ZNF136, PKDCC, SAMD15, ZNRF3, PRTG, THOC3, GORASP1, SYT6, ZDHHC18, TTC28, TBC1D8, CHAF1A, NKAIN3, SAMHD1, BRD3OS, NUMA1, DHRS1, MPZ, BCAT2, DHFR2, ZNF646,
PPT2, SLC25A16, MAPK7, HYOU1, SLC8B1, CAMK2N2, TUBA4A, RAD54L, TNPO2, ZFTRAF1, CTNND2, ARHGAP1, VAPB, ADGRF1, USP49, EEPD1, FAM219A, MCHR1, PPP1R26, GPCPD1, FAHD2A, TBC1D2, BMP8B, NKX3-1, PDXDC1,
MAP6, MGAT5, GRIPAP1, PDXDC2P, PIGT, GGT7, AFAP1L2, ISL1, SIGMAR1, MDK, CACNA2D1, HYKK, SNX29P2, TRIOBP, ELP5, ASAP3, NADSYN1, UPF1, SMPD4, MAGI2, AKR7A2, RPS6KA1, DNM2, SCN5A, DMPK,
VAMP2, SPP1, LAMTOR2, ANKRD65, TRAPPC9, ZFPL1, TBC1D19, LDB1, REEP6, VANGL2, TMEM67, ABCC10, PPARGC1B, FTL, POLR1G, INSM2, SEMA6C, BEX1, DHX16, NSF, PES1, GCDH, EIF5AL1, PTPRN, DGAT1,
ARFGEF2, DPP9, KIF5A, ITM2C, LAMP1, ARHGAP33, ARHGAP36, COQ4, SNCG, WBP1, CHMP6, FAIM, ZNF333, AP2A1, KLHL26, GNPTG, MGAT4B, TADA3, TRIM71, RIOX1, PTGFR, CRTAP, UROD, FRMPD2, PDXK,
E2F2, BRPF3, NPC2, XPC, ULBP3, PRDM8, REEP1, PTPRN2, PELI3, SKIC2, LCT, F3, SCUBE1, B3GAT2, ZNF408, ZER1, APBB3, TCF19, CNNM4, PRKACA, NEUROD1, INPP5J, HCN4, GRK6, ARRB2,
ACACB, FLOT2, GBA1, SNX33, FRMD8P1, PRAG1, ZNF431, GGT5, PRPH, RNF216, ARHGEF10L, ZNF670, GRINA, LANCL2, NFKB2, AVPI1, FDXR, PLEKHM1, CYP20A1, TPP1, IKZF4, HPCAL1, TMEM175, GRN, UBAP2L,
TNS3, ZIC3, FRMD8, ATXN7L2, EIF3C, ARHGEF19, HGH1, FAM193A, PLK3, FMNL3, STX5, AAMDC, PCBD1, CACNA1B, TUFT1, STIM1, TMEM198, OAZ1, ULK3, CHST15, GPRIN1, PLPPR4, GAL3ST4, KRABD5, SERINC5,
SHROOM1, SCARB1, MORN1, RNF112, GNG4, FBXL14, GPR4, PRDM2, SHANK3, BRPF1, NDUFB10, LDLRAP1, GLDC, PPDPF, CEP170B, SLC4A8, SMPD1, HGSNAT, MICAL2, RILPL2, CNTNAP1, TLX2, MGST3, CCND1, GNAO1,
ZBTB40, GAN, VAC14, SV2A, FHIP1B, CENPT, NDUFV3, ENO2, PLEKHM3, SNW1, BDH1, ST6GALNAC2, TMBIM6, BAG3, ARRDC3, EPS15L1, ARHGEF11, OST4, RPAP2, CLIP3, LAMB2, ATP6V1G1, TXLNA, RFXANK, GNPDA1,
FIBP, SERPINH1, CDK20, CISH, BRME1, IP6K1, PPP1R18, PPARD, APBA2, BCL9, ST6GALNAC6, TBC1D16, DUSP5, ATP6V0D1, ACOX3, SLC25A23, SP2, EIF3CL, NRM, NLGN4Y, SLC27A1, NINJ1, NRBP2, RCN3, GDE1,
LDB3, PORCN, DMWD, DCXR, SH3PXD2A, ABCD1, AUNIP, CYB5D2, KIFC2, POLR2J, PAQR4, RAB11FIP3, MYL6B, CLCN2, REX1BD, VAV2, LAS1L, NOP9, MYO9B, ZNF180, STAT5A, MRPS11, DHFR, SAPCD2, RANBP10,
ADSS1, GSTM4, CBX8, DCAF11, SFXN2, GATA2, G6PD, FLYWCH1, APBA1, SIVA1, RPS6KB2, MPP2, RERE, DRAXIN, ASF1B, NPHP4, ATF5, UBALD1, ZFYVE27, CCNL2, TP73, ZMIZ1, RAB27B, TMEM164, AIF1L,
CHID1, PABPC1, POLR2J2, CSRNP2, GRIN2D, PCOLCE, APEH, DLK1, CHRNA1, IFI27L1, TIMP1, ULK2, PISD, TANGO2, APOL1, TTBK1, TRAPPC12, PHETA1, SPARC, NAIP, CLEC16A, SLC6A2, SGF29, LMTK2, PLEKHH2,
MTCL1, AP2S1, ALK, SH2B3, GLIPR2, NR4A1, METRN, BCAP31, USB1, DPF1, EVI5L, ST8SIA2, UNC45A, AP3B2, ANKRD52, ZNF428, DTX2, MEIS3, STC1, ZNF790, PELP1, HEYL, SHF, BSCL2, GLTP,
SNX29, LHX6, BCL2L12, CALM3, MAST3, ATP6V1F, TESK2, MEIS3P1, SMTN, ARHGEF2, DDX24, SLITRK6, ADIPOR1, GFRA2, HMCN2, SF3A3, DDX51, AKR7A3, CREB3L2, PRDM11, MAPK4, THRA, CORO6, SYBU, VKORC1,
ATCAY, SYT11, GRM2, LGMN, KREMEN1, HRC, B4GALNT1, CUTA, VSTM2A, TTC38, TOM1L2, RPS6KA4, RRBP1, PNPLA2, RYR2, PDXP, HLCS, MXD1, ATP1A3, CES2, NUP62, CLSTN2, MAVS, USP36, SYDE1,
EDC3, TCF7, SNX8, TBC1D13, IGSF11, CDK16, NSMF, MROH1, KDM4F, MCOLN1, ZNF558, PABPC3, SHPK, EHD4, PIK3R3, MRPS25, HNRNPF, TRAIP, ATAT1, MFGE8, IDUA, ADAM11, SLC9A5, SIX5, ST6GALNAC4,
UQCC5, INPP5A, TPM4, SELENOW, PDIA4, KCNH7, RAB5C, FAM229A, POLR3A, CST3, TRPM3, CD276, IRGQ, PI4KA, SPTAN1, PBLD, MMP2, STK35, PLCD1, SLC35C1, BEX2, IGSF8, NAA80, CDCA5, LSM11,
AP4B1, WHRN, SEC16A, DACH1, ULBP1, RENBP, ANKFN1, REEP2, RHPN2, RUSC1, HEXIM1, CORO7, BSDC1, EPB41L5, NLGN4X, EEF1G, CCHCR1, AARS2, EPHA2, RPRD2, FAM53C, TIAM1, EGR1, SPATA31E1, CCS,
ABT1, STAT2, AURKB, NEFL, ARMC9, RXRG, ABCA9, ZNF667, MT1X, FAM161B, MAFG, ESS2, PRAF2, SSUH2, CALR, HECW1, EFCAB11, KCTD5, GASK1A, NHLH1, PTGES3L, ATF6B, P2RX3, WDR1, TEX261,
MAP3K11, ALAD, P4HB, SLC35F6, RNASEH2C, KBTBD7, MUS81, ATG9A, PMM1, RECQL5, DNM1, ZNHIT1, NEK10, MIB2, NEU3, CENPM, PCK2, AAMP, CRELD2, CDC45, ATP6AP1, PIERCE1, PPP1R15A, HCFC1R1, SSH2,
EPB41L1, ULBP2, GNL1, MIGA2, METTL26, SNPH, ADPRHL1, NKIRAS2, PGS1, TRIM3, EIF5A, MKS1, JAGN1, SARDH, PHGDH, SURF4, CHST10, FBXL18, RAB3A, NCKIPSD, CYTH2, ASXL3, TDRKH, PPP1R37, FBXO25,
PLTP, TEX19, POLM, IL4R, DCAF15, RPA2, MPP1, EPHX1, HS6ST1, GPR3, SESN2, DNMT3B, SLC25A14, KIAA1671, QSOX1, ABHD11, CDK2AP2, MYH9, ATOSA, MTARC1, IFI27, GADD45A, SNAP29, ZNF703, DEF8,
TMEM205, ATP6V0E2, KDELR1, ATP2A1, TCOF1, GSK3A, GSTT2, KCTD8, STK36, POM121B, UBXN11, RPS6KL1, USP12, TACC2, INAFM1, LIMK2, FBXO46, ZNRF1, HAGH, ULK4, EIF4E3, CAMK2B, ARHGAP9, GIPR, HRK,
GPX3, ZNF484, SIRT2, CXXC1, ANGPT2, TUBA1C, P2RX4, CRTC2, CSTB, ANKRD44, PCSK6, DUSP4, ZNF773, ZNF419, SORCS2, CDH6, TIMM50, MARCHF11, ORMDL3, TMPPE, FOXRED1, RHPN2P1, VPS53, LPCAT3, INKA2,
RPS6KA2, LLGL2, RGS12, CYFIP1, ALDH16A1, TMEM50B, KIF1C, AZIN2, EXOC7, CLSPN, COL3A1, LOXL3, TBC1D10A, IL17RC, ECEL1, PYCR2, TROAP, DNM3, BMERB1, BCL2L11, SQSTM1, APLP1, RHEBL1, CIB1, QPRT,
DUSP7, MEGF9, CAMK1, PHYH, CNIH2, BCL2L2, CDH24, VAMP1, IFI27L2, NPC1L1, ARRDC2, RBCK1, NRIP1, LSM14B, COL4A2, PXN, MAN2B1, PEA15, TPD52L2, IDH2, ROGDI, GTF2F1, WFS1, SCARA3, ATP5ME,
WASHC2A, SALL2, CDC37, UBL5, SUFU, PASK, SAMD4B, TNFAIP2, ATP6V0A1, WDR6, PACSIN2, PDPR, NUMBL, RAB12, IQSEC1, GTPBP1, CES3, LRPAP1, ATP9A, DPCD, NEFM, GOLGB1, RTN2, URGCP, PAX1,
HDAC11, SF3B4, ODC1, SNAI2, STK33, KIF7, SEZ6L2, EPB41, MAFF, CADM4, CNPY2, GCAT, MAD2L2, KCNC3, HPSE, SLIT3, POM121, DESI1, COX8A, TAF1L, NAGS, SFXN5, GPHRA, COL13A1, ZSWIM4,
TMEM63C, ZFYVE26, SUSD2, SLC25A28, MAGED1, PIANP, ADAMTS17, TRRAP, SLC2A8, ZNF574, ARHGAP39, TRIM26, PRCD, TICRR, MCM10, DLL3, TRIM62, NIN, VWCE, RELT, RRP7BP, TG, SLC35F2, PTPN1, CDR2L,
KCNMA1, SAE1, RRP9, SF3A1, CHAF1B, UAP1L1, FRMPD2B, ABCB9, SNRK, YIPF3, GBF1, NUDC, HAND1, ZNF318, CTSF, STMN3, SMARCD2, PITRM1, LMNB2, RHOBTB2, ASIC1, VPS18, STIMATE, APLP2, NDUFA7,
CORO1A, POLR3C, TSR2, CHPF2, BCL7C, PNPO, SRF, NXF1, PRDX2, XRCC1, AP3D1, ALKBH6, PHC2, OGG1, TSNAXIP1, ZBTB1, ODF2, YLPM1, MAN2B2, ABCA7, AMIGO3, FLAD1, PBXIP1, PLEKHG4, BAG6,
COMMD4, MAMDC2, JARID2, RNF157, MT2A, MFSD12, ARNT2, TBCB, KCNN1, OPHN1, NACAD, ADPGK, GREB1L, SEMA4B, GREB1, UQCRHL, POMGNT1, CCNE1, PDE4D, KCNT2, DNASE1L1, DPYSL2, KALRN, SNN, CFAP263,
RNF40, ENPP2, KLHL13, GSTO2, SHANK2, AP2B1, SPACDR, TOR1AIP1, NFATC2IP, STRIP2, RUSC2, FANCG, CCDC180, MANEAL, RIPOR1, RARS2, STRA6, TM7SF2, LAMTOR1, PEX19, ANKRD42, MLEC, ABCA6, PMEL, RNFT1,
TEX264, NAGA, MED29, TLE4, NLGN2, ETV4, CGN, DCTN3, CYB5R1, TP53, CYFIP2, NUP214, SIPA1, UBE2O, ST6GALNAC5, GDAP1L1, MNMIP1, GPR173, SELENOM, PLEKHB1, FARP1, NRARP, BLTP3A, ZNF551, ATP6V0C,
R3HDM4, ETFB, ACD, PIN1, UBA1, CNTN2, ZNF217, PIAS4, GDPD5, TUBB2B, RNF31, PRADC1, IBA57, PEDS1-UBE2V1, USP20, PCYT1A, ARMCX4, FN3KRP, CKM, HPS6, PEX5, ZNF746, MEN1, CNN2, TRIM35,
THEMIS2, ACP6, TOLLIP, HIVEP3, LRIF1, GLA, IP6K3, MFAP4, CLSTN1, ZHX2, TMEM150A, ZNF275, CARD19, RAB40A, AGBL5, TMEM179, CADM2, BMP8A, KIF21B, LRP1, MOK, MSRB1, MTCL2, FIGNL2, COL5A1,
CARS2, IFFO1, ISG20L2, ROBO2, CLSTN3, UQCRH, PHKA2, SARM1, THSD7B, PPP1R3E, ARID3B, CTNS, DCLK3, HEY1, PAIP2B, TMEM151B, TNRC6C, ANKS1A, PPP6R2, MAP3K6, POLE3, THOP1, CCDC137, CERK, ASB13,
PPFIA1, HAUS5, CDH20, CTSV, FN3K, ATP6V1G2, TRIM9, IQGAP3, PPP1R13B, OTUB1, MFAP2, NNAT, PRXL2B, ICA1, WARS1, SNX15, KDM4E, CHGA, GLB1, GCHFR, FHL3, NRXN2, ORC6, ESYT1, BLOC1S3,
GPHRB, CCNE2, NDUFA2, PCED1A, NTNG2, PARP3, CAPN5, GPATCH3, SPC24, ARVCF, MXRA8, CDC25C, MAST1, FADS2, DBH, SORT1, COL2A1, AQP3, AGPAT1, CDK2, FARP2, COMMD7, SHMT1, ZNF592, RGS2,
FLNB, HACD3, SEMA5B, BRCA1, EHD1, ERCC2, FADS3, PRKAR1B, CLN6, ZNF777, TMEM134, CDC6, JUP, EIF2AK1, CIT, GALNT16, PSTPIP2, ASCL1, MYL6, PITPNA, OTUD5, PATZ1, CTSL, MORC2, LRRC14,
GPR137, AACS, PYCR3, GCH1, TCTN2, EGFLAM, CRAT, ALDH6A1, OTUD3, INAVA, ACADVL, ATXN1L, SPRY4, URM1, SPINDOC, WDR45, NAPA, AFAP1, LSM10, CTU2, PLD2, L3MBTL2, DNAJC4, PREX1, CTSA,
DGCR8, MAPK8IP2, MFSD2A, ZNF830, STX1B, RAB40B, APOL2, NDUFA3, PRR36, GSTT2B, SATB1, ZBED3, LFNG, BEX3, RBM19, RNF19B, ZC3HAV1, SCRN2, SCAMP5, AOPEP, HARS1, SYS1, RAD9A, SPN, DNMBP,
FGFRL1, SORBS3, DBNL, BMP1, AMOTL2, THY1, BIN3, DACT3, ETHE1, PHKG2, EFR3B, RPL3, NAB2, SAMD14, CEP164, INTS5, CTNNBIP1, ADCY6, FOXO3, PFKFB3, ORC1, ASL, DISP3, KDM4D
